# ZNF311 (zinc finger protein 311)

Organism: Homo sapiens
Source: TransmiR v3, ChIP-seq

Level 1: binding at a predicted promoter (13):
- hsa-mir-8089
- hsa-mir-661
- hsa-mir-6724-1
- hsa-mir-6724-3
- hsa-mir-12136
- hsa-mir-3648-1
- hsa-mir-4773-2
- hsa-mir-6724-4
- hsa-mir-10396b
- hsa-mir-10401
- hsa-mir-3978
- hsa-mir-652
- hsa-mir-4477a

Level 2: binding at a promoter supported by high-throughput data (2):
- hsa-mir-6846
- hsa-mir-6866
